hexosyltransferase activity
Rattus norvegicus, Gene Ontology annotations

Catalysis of the transfer of a hexosyl group from one compound (donor) to another (acceptor).

Identifier: GO:0016758
Synonyms: transferase activity, transferring hexosyl groups
Parent terms: is a glycosyltransferase activity
Child terms with annotated genes: mannosyltransferase activity (23); 1,4-alpha-glucan branching enzyme activity (1); 4-alpha-glucanotransferase activity (1); oligosaccharyl transferase activity (2); 1,4-alpha-oligoglucan phosphorylase activity (4); acetylglucosaminyltransferase activity (44); acetylgalactosaminyltransferase activity (33); galactosyltransferase activity (29); fucosyltransferase activity (11); peptidoglycan glycosyltransferase activity (1); glucuronosyltransferase activity (35); glucosyltransferase activity (20); hyaluronan synthase activity (3)
Aspect: molecular function
Evidence codes: IEA electronic annotation; ISO sequence orthology

Genes annotated directly (1):
- Large1 (LARGE xylosyl- and glucuronyltransferase 1): enables, IEA; ISO

Genes annotated directly: enables, IEA (32):
- A3galt2 (alpha 1,3-galactosyltransferase 2)
- A4galt (alpha 1,4-galactosyltransferase)
- A4gnt (alpha-1,4-N-acetylglucosaminyltransferase)
- Abo (ABO, alpha 1-3-N-acetylgalactosaminyltransferase and alpha 1-3-galactosyltransferase)
- Abo2 (histo-blood group ABO system transferase 2)
- Abo3 (histo-blood group ABO system transferase 3)
- Alg13 (ALG13, UDP-N-acetylglucosaminyltransferase subunit)
- Alg6 (ALG6, alpha-1,3-glucosyltransferase)
- Alg8 (ALG8, alpha-1,3-glucosyltransferase)
- B3galnt1 (beta-1,3-N-acetylgalactosaminyltransferase 1 (globoside blood group))
- B3galnt2 (beta-1,3-N-acetylgalactosaminyltransferase 2)
- B3galt1 (Beta-1,3-galactosyltransferase 1)
- B3galt2 (Beta-1,3-galactosyltransferase 2)
- B3galt4 (Beta-1,3-galactosyltransferase 4)
- B3galt5 (Beta-1,3-galactosyltransferase 5)
- B3galt6 (Beta-1,3-galactosyltransferase 6)
- B3galt9 (beta-1,3-galactosyltransferase 9)
- B3gnt2 (UDP-GlcNAc:betaGal beta-1,3-N-acetylglucosaminyltransferase 2)
- B3gnt3 (UDP-GlcNAc:betaGal beta-1,3-N-acetylglucosaminyltransferase 3)
- B3gnt4 (UDP-GlcNAc:betaGal beta-1,3-N-acetylglucosaminyltransferase 4)
- B3gnt5 (UDP-GlcNAc:betaGal beta-1,3-N-acetylglucosaminyltransferase 5)
- B3gnt6 (UDP-GlcNAc:betaGal beta-1,3-N-acetylglucosaminyltransferase 6)
- B3gnt7 (UDP-GlcNAc:betaGal beta-1,3-N-acetylglucosaminyltransferase 7)
- B3gnt8 (UDP-GlcNAc:betaGal beta-1,3-N-acetylglucosaminyltransferase 8)
- B3gnt9 (UDP-GlcNAc:betaGal beta-1,3-N-acetylglucosaminyltransferase 9)
- B4galnt1 (beta-1,4-N-acetyl-galactosaminyl transferase 1)
- B4galnt2 (beta-1,4-N-acetyl-galactosaminyl transferase 2)
- Ggta1 (glycoprotein alpha-galactosyltransferase 1)
- Glt6d1 (glycosyltransferase 6 domain containing 1)
- Glt6d2 (glycosyltransferase 6 domain containing 2)
- Glt6d3 (glycosyltransferase 6 domain containing 3)
- Ugt8 (UDP glycosyltransferase 8)

Further genes annotated to more specific terms (162):
Agl Alg1 Alg10 Alg11 Alg12 Alg2 Alg3 Alg5 Alg9 B3gat1 B3gat2 B3gat3 B3glct B4galnt3 B4galnt4 B4galt1 B4galt2 B4galt3 B4galt4 B4galt5 B4galt6 B4galt7 B4gat1 C1galt1 Chpf
Chpf2 Chsy1 Chsy3 Colgalt1 Colgalt2 Csgalnact1 Csgalnact2 Dpm1 Dpm2 Dpy19l1 Dpy19l3 Dpy19l4 ENSRNOG00000065137 ENSRNOG00000069701 Eogt Epm2a Ext1 Ext2 Extl1 Extl2 Extl3 Fut1 Fut2 Fut4 Fut7
Fut8 Fut9 Galnt1 Galnt10 Galnt11 Galnt12 Galnt13 Galnt14 Galnt15 Galnt16 Galnt17 Galnt18 Galnt2 Galnt3 Galnt4 Galnt5 Galnt6 Galnt7 Galnt9 Galntl6 Gba1 Gba2 Gbe1 Gcnt1 Gcnt2
Gcnt3 Gcnt4 Gcnt7 Glt8d1 Glt8d2 Gyg1 Gys1 Gys2 Has1 Has2 Has3 Hexa Hexb Lalba Large2 Lfng LOC134478834 Mfng Mgat1 Mgat2 Mgat3 Mgat4a Mgat4b Mgat4c Mgat4d
Mgat4e Mgat4f Mgat5 Mgat5b Ogt Piga Pigb Pigm Pigp Pigq Pigv Pigz Plod3 Pofut1 Pofut2 Pofut3 Pofut4 Poglut1 Poglut2 Poglut3 Pomgnt1 Pomgnt2 Pomt1 Pomt2 Pygb
Pygl Pygm Qtgal Qtman Rfng Sec1 Stt3a Stt3b Tmem260 Tmtc1 Tmtc2 Tmtc3 Tmtc4 Tymp Ugcg Uggt1 Uggt2 Ugt1a1 Ugt1a2 Ugt1a3 Ugt1a5 Ugt1a6a Ugt1a7c Ugt1a8 Ugt1a9
Ugt2a1 Ugt2a3 Ugt2b Ugt2b1 Ugt2b15 Ugt2b34 Ugt2b34l1 Ugt2b35 Ugt2b37 Ugt2b7 Ugt3a1 Wdfy3
